Organism: Homo sapiens
Source: MSigDB 2026.2.Hs, GO biological process

Members (82):
ADIPOQ, APCS, C1QC, CALCA, CARTPT, CCL3, CDC73, CDK6, CEACAM1, CIB1, CTR9, DUSP18, ERFE, FBN1, FBXW7, FSTL3, GPR137, GPR137B, GPR55, H4C1, H4C11, H4C12, H4C13, H4C14, H4C15,
H4C16, H4C2, H4C3, H4C4, H4C5, H4C6, H4C8, H4C9, HOXA5, HOXA7, HOXA9, HOXB8, HSPA9, IL4, INHA, INHBA, INPP5D, KISS1, KISS1R, KLF13, LDB1, LEO1, LILRB1, LILRB3, LILRB4,
LRRC17, LTF, MAFB, MEIS1, MEIS2, MIR125B1, MIR486-1, MYB, MYC, PAF1, PF4, PRDM16, PRMT1, PTK2B, PTPN2, QKI, RARA, RUNX1, SKIC8, STAC2, TAOK3, TCTA, TLR3, TLR4, TMEM178A,
TNFAIP6, TRIB1, ZBTB16, ZFP36, ZFP36L1, ZFPM1, ZNF675

Gene set: GOBP_NEGATIVE_REGULATION_OF_MYELOID_CELL_DIFFERENTIATION
negative regulation of myeloid cell differentiation
Exact source: GO:0045638
